# a-PDS1 ()

Organism: Homo sapiens
Source: Harmonizome dataset NURSA Protein Complexes
Set type: protein complex
Association: protein-protein complex associations by identification of protein in complex recovered using IP-MS
Measurement: protein complex by immuno-precipitation followed by mass spectrometry

Genes (106):
- ACTG1 (actin gamma 1)
- ACTG2 (actin gamma 2, smooth muscle)
- ANKRD11 (ankyrin repeat domain 11)
- B3GLCT (beta 3-glucosyltransferase)
- BCO1 (beta-carotene oxygenase 1)
- BPIFB1 (BPI fold containing family B member 1)
- C6orf163 (chromosome 6 open reading frame 163)
- CCT3 (chaperonin containing TCP1 subunit 3)
- CCT8 (chaperonin containing TCP1 subunit 8)
- CDR2 (cerebellar degeneration related protein 2)
- CFAP47 (cilia and flagella associated protein 47)
- CLTC (clathrin heavy chain)
- CSTA (cystatin A)
- CUL7 (cullin 7)
- CYBC1 (cytochrome b-245 chaperone 1)
- DCD (dermcidin)
- DDX5 (DEAD-box helicase 5)
- DENND4C (DENN domain containing 4C)
- DNAH5 (dynein axonemal heavy chain 5)
- DSP (desmoplakin)
- EEA1 (early endosome antigen 1)
- EEF1A1 (eukaryotic translation elongation factor 1 alpha 1)
- EEF1A2 (eukaryotic translation elongation factor 1 alpha 2)
- EEF1G (eukaryotic translation elongation factor 1 gamma)
- EFTUD2 (elongation factor Tu GTP binding domain containing 2)
- EIF4A1 (eukaryotic translation initiation factor 4A1)
- EP400 (E1A binding protein p400)
- EPRS1 (glutamyl-prolyl-tRNA synthetase 1)
- FHL3 (four and a half LIM domains 3)
- FLNA (filamin A)
- FNDC11 (fibronectin type III domain containing 11)
- GCN1 (GCN1 activator of EIF2AK4)
- GNE (glucosamine (UDP-N-acetyl)-2-epimerase/N-acetylmannosamine kinase)
- GTF2IRD2B (GTF2I repeat domain containing 2B)
- HNRNPH1 (heterogeneous nuclear ribonucleoprotein H1)
- HNRNPR (heterogeneous nuclear ribonucleoprotein R)
- HNRNPU (heterogeneous nuclear ribonucleoprotein U)
- HOMER3 (homer scaffold protein 3)
- HR (HR lysine demethylase and nuclear receptor corepressor)
- HSP90AB1 (heat shock protein 90 alpha family class B member 1)
- HSPA1B (heat shock protein family A (Hsp70) member 1B)
- HSPA1L (heat shock protein family A (Hsp70) member 1 like)
- HSPA2 (heat shock protein family A (Hsp70) member 2)
- HSPA5 (heat shock protein family A (Hsp70) member 5)
- HSPA6 (heat shock protein family A (Hsp70) member 6)
- HSPA8 (heat shock protein family A (Hsp70) member 8)
- HSPA9 (heat shock protein family A (Hsp70) member 9)
- HSPB1 (heat shock protein family B (small) member 1)
- HYPK (huntingtin interacting protein K)
- IQGAP1 (IQ motif containing GTPase activating protein 1)
- JPH3 (junctophilin 3)
- KARS1 (lysyl-tRNA synthetase 1)
- KIF22 (kinesin family member 22)
- LARP1B (La ribonucleoprotein 1B)
- LARS1 (leucyl-tRNA synthetase 1)
- LMNA (lamin A/C)
- LRRC1 (leucine rich repeat containing 1)
- LSM14B (LSM family member 14B)
- LYZ (lysozyme)
- MKI67 (marker of proliferation Ki-67)
- MPDZ (multiple PDZ domain crumbs cell polarity complex component)
- MPP1 (MAGUK p55 scaffold protein 1)
- MYH9 (myosin heavy chain 9)
- NDRG1 (N-myc downstream regulated 1)
- NEB (nebulin)
- NIF3L1 (NGG1 interacting factor 3 like 1)
- NOP2 (NOP2 nucleolar protein)
- NOS1AP (nitric oxide synthase 1 adaptor protein)
- NPM1 (nucleophosmin 1)
- NR3C2 (nuclear receptor subfamily 3 group C member 2)
- NTNG1 (netrin G1)
- NUMA1 (nuclear mitotic apparatus protein 1)
- NUP155 (nucleoporin 155)
- NWD1 (NACHT and WD repeat domain containing 1)
- PARP1 (poly(ADP-ribose) polymerase 1)
- PBX4 (PBX homeobox 4)
- PCMT1 (protein-L-isoaspartate (D-aspartate) O-methyltransferase)
- PRAM1 (PML-RARA regulated adaptor molecule 1)
- PRDX6 (peroxiredoxin 6)
- PRPF19 (pre-mRNA processing factor 19)
- PTTG2 (pituitary tumor-transforming 2)
- RAB11A (RAB11A, member RAS oncogene family)
- RARS1 (arginyl-tRNA synthetase 1)
- RP1L1 (RP1 like 1)
- SFPQ (splicing factor proline and glutamine rich)
- SIRPB2 (signal regulatory protein beta 2)
- SLC2A4RG (SLC2A4 regulator)
- SLK (STE20 like kinase)
- ST8SIA2 (ST8 alpha-N-acetyl-neuraminide alpha-2,8-sialyltransferase 2)
- STK10 (serine/threonine kinase 10)
- TCP1 (t-complex 1)
- TOP2A (DNA topoisomerase II alpha)
- TOP2B (DNA topoisomerase II beta)
- TRIM39 (tripartite motif containing 39)
- TTN (titin)
- TUBA1C (tubulin alpha 1c)
- TUBA3E (tubulin alpha 3e)
- TUBB (tubulin beta class I)
- TUBB2A (tubulin beta 2A class IIa)
- TUBB4B (tubulin beta 4B class IVb)
- TUBB6 (tubulin beta 6 class V)
- UBQLN1 (ubiquilin 1)
- XRRA1 (X-ray radiation resistance associated 1)
- ZNF285CP (zinc finger protein 285C, pseudogene)
- ZNF292 (zinc finger protein 292)
- ZNF598 (zinc finger protein 598, E3 ubiquitin ligase)
